salt and pepper syndrome
Xenopus laevis, Alliance of Genome Resources disease annotations

A syndrome characterized by severe intellectual disability, epilepsy, scoliosis, choreoathetosis, dysmorphic facial features and altered dermal pigmentation that has material basis in homozygous or compound heterozygous mutation in the SIAT9 gene on chromosome 2p11.2.

Identifier: DOID:0060470
Synonyms: Amish infantile epilepsy syndrome; GM3 Synthase Deficiency; INFANTILE EPILEPSY SYNDROME; infantile-onset symptomatic epilepsy syndrome; salt & pepper syndrome; SALT AND PEPPER DEVELOPMENTAL REGRESSION SYNDROME
Parent terms: is a autosomal recessive disease; is a epilepsy; is a syndrome
Evidence codes: IEA electronic annotation

Associated genes (2):
- st3gal5.S (ST3 beta-galactoside alpha-2,3-sialyltransferase 5 S homeolog): implicated via orthology, IEA based on ST3GAL5 (Hsa)
- st3gal5.L (ST3 beta-galactoside alpha-2,3-sialyltransferase 5 L homeolog): implicated via orthology, IEA based on ST3GAL5 (Hsa)
